Organism: Mus musculus
Source: Gene Ontology annotations
Aspect: cellular component
Evidence codes: TAS traceable author statement

Genes annotated directly (2):
- Gapdh (glyceraldehyde-3-phosphate dehydrogenase): located in, TAS
- Hspa8 (heat shock protein family A (Hsp70) member 8): located in, TAS

GO term: late endosome lumen
The volume enclosed by the membrane of a late endosome.
Identifier: GO:0031906
Parent terms: is a endosome lumen; part of late endosome
